Organism: Homo sapiens
Source: Enrichr library DisGeNET
Set type: genes associated with a disease
Resource: https://www.disgenet.org

Genes (24):
CD28, TRBV20OR9-2, IL2, STAT3, IL15RA, ERBB4, SBF1, PKHD1L1, NCR1, CASP8, MAP3K5, KLRK1, HTC2, IL15, B3GAT1, STAT5B, CNTN2, MICA, CSF3, NFKB1, NCAM1, KLRC4-KLRK1, TNFAIP3, SOAT1

Set: T-Cell Large Granular Lymphocyte Leukemia
